GO term: glycosphingolipid biosynthetic process
Species: Bos taurus
Database: Gene Ontology annotations
Description: The chemical reactions and pathways resulting in the formation of a glycosphingolipid, a compound composed of a ceramide backbone covalently linked to at least one carbohydrate moiety.
Identifier: GO:0006688
Synonyms: glycosphingolipid anabolism; glycosphingolipid biosynthesis; glycosphingolipid formation; glycosphingolipid synthesis; glycosylceramide biosynthetic process
Parent terms: is a glycosphingolipid metabolic process; is a glycolipid biosynthetic process; is a sphingolipid biosynthetic process
Child terms with annotated genes: lactosylceramide biosynthetic process (2); ganglioside biosynthetic process (10); globoside biosynthetic process (1); glucosylceramide biosynthetic process (1); galactosylceramide biosynthetic process (2)
Aspect: biological process
Evidence codes: IBA biological aspect of ancestor; IEA electronic annotation; ISS sequence or structural similarity

Genes annotated directly (3):
- B4GALT6 (beta-1,4-galactosyltransferase 6): involved in, IBA
- FUT4 (fucosyltransferase 4): involved in, ISS
- FUT9 (fucosyltransferase 9): involved in, IEA; ISS

Genes annotated directly: involved in, IEA (4):
- ST6GALNAC6 (ST6 N-acetylgalactosaminide alpha-2,6-sialyltransferase 6)
- KDSR (3-ketodihydrosphingosine reductase)
- SPTSSA (serine palmitoyltransferase small subunit A)
- DEGS1 (delta 4-desaturase, sphingolipid 1)

Further genes annotated to more specific terms (12):
ST8SIA3, GAL3ST1, ST8SIA6, FA2H, ST6GALNAC5, ST3GAL2, ST8SIA2, ST3GAL1, PLEKHA8, ST6GALNAC4, B4GALT4, ST8SIA4
